PD242567
Homo sapiens, Probes & Drugs

Targets (9):
- PVDQ: biochemical pActivity 5.35; cellular pActivity 4.08
- PIK3CD (phosphatidylinositol-4,5-bisphosphate 3-kinase catalytic subunit delta): biochemical pActivity 5.16
- DYRK1A (dual specificity tyrosine phosphorylation regulated kinase 1A): biochemical pActivity 5.23
- RORC (RAR related orphan receptor C): biochemical pActivity 4.75
- HTT (huntingtin): biochemical pActivity 6.45
- HIF1A (hypoxia inducible factor 1 subunit alpha): biochemical pActivity 5.0
- PIK3R1 (phosphoinositide-3-kinase regulatory subunit 1): biochemical pActivity 5.16
- SMN1 (survival of motor neuron 1, telomeric): biochemical pActivity 5.45
- LMNA (lamin A/C): biochemical pActivity 4.45
